Atrophic Scar
Homo sapiens, Harmonizome dataset DisGeNET Gene-Phenotype Associations

Link: https://www.disgenet.org/browser/0/1/0/C0162154
Set type: phenotype
Association: gene-phenotype associations curated from genetic association studies
Measurement: genetic association by data aggregation from genome-wide association and other genetic association studies

Genes (23):
ADSS1, AEBP1, B4GALT7, C1R, C1S, CARMIL2, COL17A1, COL1A1, COL1A2, COL3A1, COL5A1, COL7A1, DST, FKBP14, ITGA6, ITGB4, KRT14, KRT5, LAMA3, LAMB3, LAMC2, MMP1, PLEC
